# abnormal retina outer plexiform layer morphology

Organism: Mus musculus
Source: Mouse Genome Informatics, Mammalian Phenotype annotations of single-gene genotypes

any structural anomaly of the retinal layer that is the site of synapses between the rods and cones (axons) and the horizontal and bipolar cells (dendrites)

Genes whose perturbation gives this phenotype (30):
- Dscaml1 (DS cell adhesion molecule like 1): Dscaml1<Gt(CC0772)Wtsi>/Dscaml1<Gt(CC0772)Wtsi> PMID:19945391
- Elovl4 (ELOVL fatty acid elongase 4): Elovl4<tm1Rayy>/Elovl4<+> PMID:17003453
- Lrp5 (low density lipoprotein receptor-related protein 5): Lrp5<tm1Dgen>/Lrp5<tm1Dgen>
- Trpm1 (transient receptor potential cation channel, subfamily M, member 1): Trpm1<rd15>/Trpm1<rd15> PMID:21052544; Trpm1<rd15>/Trpm1<rd15>
- Tulp1 (TUB like protein 1): Tulp1<tm1Pjn>/Tulp1<tm1Pjn> PMID:10607826
- Sptssb (serine palmitoyltransferase, small subunit B): Sptssb<Tvrm122>/Sptssb<Tvrm122> PMID:26438849
- Clcc1 (chloride channel CLIC-like 1): Clcc1<tm1b(KOMP)Mbp>/Clcc1<+> PMID:30157172
- Ptf1a (pancreas specific transcription factor, 1a): Ptf1a<tm1.1(cre)Cvw>/Ptf1a<tm1.1(cre)Cvw> PMID:23926259
- Rras2 (RAS oncogene related 2): Rras2<Gt(OST47398)Lex>/Rras2<Gt(OST47398)Lex>
- Ndp (Norrie disease (pseudoglioma) (human)): Ndp<tm1Wbrg>/Y PMID:8789439
- Syne2 (spectrin repeat containing, nuclear envelope 2): Syne2<cpfl8>/Syne2<cpfl8> PMID:26066746
- Irf3 (interferon regulatory factor 3): Irf3<tm1Ttg>/Irf3<tm1Ttg> PMID:31281243
- Map1b (microtubule-associated protein 1B): Map1b<tm1Rak>/Map1b<+> PMID:8577753
- Cacna2d4 (calcium channel, voltage-dependent, alpha 2/delta subunit 4): Cacna2d4<lob>/Cacna2d4<lob> PMID:11053310
- Prph2 (peripherin 2): Prph2<tm1Nmc>/Prph2<tm1Nmc> PMID:11978760; Prph2<em1Sal>/Prph2<em1Sal> PMID:37914688
- Pacsin1 (protein kinase C and casein kinase substrate in neurons 1): Pacsin1<tm1.1Bqu>/Pacsin1<tm1.1Bqu> PMID:21926968
- Aipl1 (aryl hydrocarbon receptor-interacting protein-like 1): Aipl1<tm1Mad>/Aipl1<tm1Mad> PMID:15582159
- Dnajc5 (DnaJ heat shock protein family (Hsp40) member C5): Dnajc5<tm1Sud>/Dnajc5<tm1Sud> PMID:16269331
- Saxo6 (stabilizer of axonemal microtubules 6): Mdm1<m1J>/Mdm1<m1J> PMID:18805803
- Rs1 (retinoschisis (X-linked, juvenile) 1 (human)): Rs1<tmgc1>/Rs1<tmgc1> PMID:16088326; Rs1<em1Fegu>/Y PMID:29379415
- Epor (erythropoietin receptor): Epor<tm1.2Jtp>/Epor<tm1.2Jtp> PMID:32093902
- Nr2e1 (nuclear receptor subfamily 2, group E, member 1): Nr2e1<tm1Rtyu>/Nr2e1<tm1Rtyu> PMID:10706625
- Large1 (LARGE xylosyl- and glucuronyltransferase 1): Large1<vls>/Large1<vls> PMID:16111892
- Mp (micropinna microphthalmia): Mp/Mp PMID:24348270
- Nphp4 (nephronophthisis 4 (juvenile) homolog (human)): Nphp4<nmf192>/Nphp4<nmf192> PMID:21078623
- Crx (cone-rod homeobox): Crx<tm1Clc>/Crx<tm1Clc> PMID:15676071
- Mef2d (myocyte enhancer factor 2D): Mef2d<tm1.2Tfur>/Mef2d<tm1.2Tfur> PMID:25757744
- Lamb2 (laminin, beta 2): Lamb2<tm1Jrs>/Lamb2<tm1Jrs> PMID:10531444
- Cacna1f (calcium channel, voltage-dependent, alpha 1F subunit): Cacna1f<tm1.1Sdie>/Cacna1f<tm1.1Sdie> PMID:24163243; Cacna1f<tm1.1Sdie>/Y PMID:24163243
- Erc2 (ELKS/RAB6-interacting/CAST family member 2): Erc2<tm1Toh>/Erc2<tm1Toh> PMID:22933801

Further genes annotated to more specific terms (16):
Aifm1, Asic3, Atoh7, Cabp4, Cwc27, Gja10, Lpcat1, Ncam1, Nphp1, Pde6b, Prom1, Rho, Rorb, Taco1, Trim2, Uchl3

Identifier: MP:0003732
Synonyms: abnormal retina OPL morphology; abnormal retinal OPL morphology; abnormal retinal outer plexiform layer morphology
Parent terms: is a abnormal retina neuronal layer morphology
Child terms with annotated genes: thin retina outer plexiform layer (27); disorganized retina outer plexiform layer (6)
